# Misc_170, allen brain

Organism: Homo sapiens
Source: Human Reference Atlas ASCT+B tables
Organ: allen brain
References: Siletti, Kimberly et al. 2022. "Transcriptomic diversity of cell types across the adult human brain." bioRxiv. https://doi.org/10.1101/2022.10.12.511898; https://doi.org/10.1101/2022.10.12.511898

Gene markers (2):
GRB14, DCN

Located in: gray matter of forebrain
